cancerinitiating
Homo sapiens, Harmonizome dataset GeneRIF Biological Term Annotations

Set type: biological term
Association: gene-biological term associations from literature-supported statements describing functions of genes
Measurement: association by literature curation

Genes (20):
NUMBL, IL17A, CEBPA, PROM1, ID3, ITGA6, KLF4, STAT3, ERBB2, FOXP3, MYC, NOTCH1, BMI1, S100A4, CDKN1A, FBXW7, NCOA3, ID1, CD44, ATF3
